GO term: cardiac atrium morphogenesis
Species: Rattus norvegicus
Database: Gene Ontology annotations
Description: The process in which the cardiac atrium is generated and organized. A cardiac atrium receives blood from a vein and pumps it to a cardiac ventricle.
Identifier: GO:0003209
Parent terms: is a cardiac chamber morphogenesis; part of cardiac atrium development
Child terms with annotated genes: cardiac atrium formation (2); cardiac right atrium morphogenesis (2); atrial cardiac muscle tissue morphogenesis (9); atrial septum morphogenesis (17)
Aspect: biological process
Evidence codes: IEA electronic annotation; ISO sequence orthology

Genes annotated directly (3):
- Dll4 (delta like canonical Notch ligand 4): involved in, ISO
- Eng (endoglin): involved in, ISO
- Notch1 (notch receptor 1): involved in, IEA; ISO

Genes annotated directly: acts upstream of or within, ISO (4):
Ccm2l, Heg1, Shox2, Sos1

Further genes annotated to more specific terms (27):
- Wnt2 (Wnt family member 2)
- Pitx2 (paired-like homeodomain 2)
- Cfc1 (cryptic, EGF-CFC family member 1)
- Nog (noggin)
- Gja5 (gap junction protein, alpha 5)
- Gata4 (GATA binding protein 4)
- Nsd2 (nuclear receptor binding SET domain protein 2)
- Sox4 (SRY-box transcription factor 4)
- Prox1 (prospero homeobox 1)
- Mesp1 (mesoderm posterior bHLH transcription factor 1)
- Bmp2 (bone morphogenetic protein 2)
- Zfpm1 (zinc finger protein, multitype 1)
- Notch2 (notch receptor 2)
- Bmpr2 (bone morphogenetic protein receptor type 2)
- Bmp10 (bone morphogenetic protein 10)
- Tbx5 (T-box transcription factor 5)
- Acvr1 (activin A receptor type 1)
- Tnnt2 (troponin T2, cardiac type)
- Nkx2-5 (NK2 homeobox 5)
- Asz1 (ankyrin repeat, SAM and basic leucine zipper domain containing 1)
- Tbx20 (T-box transcription factor 20)
- Smo (smoothened, frizzled class receptor)
- Tgfb2 (transforming growth factor, beta 2)
- Hey2 (hes-related family bHLH transcription factor with YRPW motif 2)
- Isl1 (ISL LIM homeobox 1)
- Ccn1 (cellular communication network factor 1)
- Myh6 (myosin heavy chain 6)
